Relations of Homo sapiens TSG101 in MSigDB transcription factor motif sets, through Pathway Commons

TSG101 has its expression controlled by E4F1; HNF1A; LEF1.